# preputial gland

Organism: Mus musculus
Source: Alliance of Genome Resources curated wild-type expression
Aspect: anatomical structure

Genes expressed here (7):
- Arglu1 (arginine and glutamate rich 1): (TS28, RT-PCR) PMID:30698747
- Bmp2 (bone morphogenetic protein 2): (TS21, RNA in situ) PMID:12074550; (TS22, RNA in situ) PMID:12074550
- Bmp4 (bone morphogenetic protein 4): (TS22, RNA in situ) PMID:12074550
- Gja1 (gap junction protein, alpha 1): (TS21, RNA in situ) PMID:20510229
- Nr3c1 (nuclear receptor subfamily 3, group C, member 1): (TS28, RT-PCR) PMID:30698747
- Shh (sonic hedgehog signaling molecule): (TS22, RNA in situ) PMID:12074550; (TS22, RNA in situ) PMID:24479159; 2 more
- Tlcd4 (TLC domain containing 4): (TS28, knock-in reporter) PMID:42087192

Further genes annotated to more specific terms (24):
Atp6v0a4, Atp6v1f, Ctnnb1, Cxcl14, Dgkk, Dsc3, Dsg2, Hoxb13, Kctd13, Krt10, Krt14, Krt5, Lef1, Mki67, Mybpc1, Ptn, Shox2, Sox9, Tcf7l1, Tcf7l2, Tfap2c, Trmt1l, Tspan12, Wnt9b

Identifier: EMAPA:35701
Parent terms: part of preputial swelling; part of prepuce
Child terms with annotated genes: preputial gland of male (22); preputial gland of female (10)
